# Preaxial polydactyly

Organism: Homo sapiens
Source: Human Phenotype Ontology gene annotations

A form of polydactyly in which the extra digit or digits are localized on the side of the thumb or great toe.

Genes with this phenotype in their diseases (34):
- COLEC10 (collectin subfamily member 10): 3MC syndrome 3 (OMIM:248340, 1/7)
- KIF7 (kinesin family member 7): Orofaciodigital syndrome type 6 (ORPHA:2754, frequent)
- DYNC2H1 (dynein cytoplasmic 2 heavy chain 1): asphyxiating thoracic dystrophy 3 (OMIM:613091, occasional)
- TOPORS (TOP1 binding arginine/serine rich protein, E3 ubiquitin ligase): Orofaciodigital syndrome type 6 (ORPHA:2754, frequent)
- CENPF (centromere protein F): Stromme syndrome (OMIM:243605, very rare)
- FLVCR1 (FLVCR choline and heme transporter 1): neurodevelopmental disorder with microcephaly, absent speech, and hypotonia (OMIM:621060, 1/1)
- INTU (inturned planar cell polarity protein): short-rib thoracic dysplasia 20 with polydactyly (OMIM:617925, 2/2)
- CPLANE1 (ciliogenesis and planar polarity effector complex subunit 1): Orofaciodigital syndrome type 6 (ORPHA:2754, frequent); Joubert syndrome 17 (OMIM:614615, 1/10)
- DYNC2I1 (dynein 2 intermediate chain 1): short-rib thoracic dysplasia 8 with or without polydactyly (OMIM:615503)
- RNU4ATAC (RNA, U4atac small nuclear): microcephalic osteodysplastic primordial dwarfism type I (OMIM:210710, 1/10)
- NEK9 (NIMA related kinase 9): Nevus comedonicus syndrome (ORPHA:64754, occasional)
- GeneID:105804841: hypoplastic or aplastic tibia with polydactyly (OMIM:188740, 12/13)
- KIAA0586 (KIAA0586): short-rib thoracic dysplasia 14 with polydactyly (OMIM:616546)
- WNT7A (Wnt family member 7A): Santos syndrome (OMIM:613005)
- TCTN3 (tectonic family member 3): Orofaciodigital syndrome type 6 (ORPHA:2754, frequent)
- CEP41 (centrosomal protein 41): Joubert syndrome 15 (OMIM:614464, 1/5)
- FAM149B1 (family with sequence similarity 149 member B1): Orofaciodigital syndrome type 6 (ORPHA:2754, frequent)
- C2CD3 (C2 domain containing 3 centriole elongation regulator): orofaciodigital syndrome type 14 (OMIM:615948)
- KIAA0753 (KIAA0753): Orofaciodigital syndrome type 6 (ORPHA:2754, frequent)
- OFD1 (OFD1 centriole and centriolar satellite protein): Orofaciodigital syndrome type 6 (ORPHA:2754, frequent)
- FGFR2 (fibroblast growth factor receptor 2): LADD syndrome 1 (OMIM:149730)
- SALL4 (spalt like transcription factor 4): IVIC syndrome (OMIM:147750, 6/26); Duane-radial ray syndrome (OMIM:607323)
- PDE6D (phosphodiesterase 6D): Orofaciodigital syndrome type 6 (ORPHA:2754, frequent)
- CTU2 (cytosolic thiouridylase subunit 2): microcephaly, facial dysmorphism, renal agenesis, and ambiguous genitalia syndrome (OMIM:618142, 1/3)
- IFT57 (intraflagellar transport 57): orofaciodigital syndrome 18 (OMIM:617927)
- CNTNAP2 (contactin associated protein 2): CNTNAP2-related developmental and epileptic encephalopathy (ORPHA:163681, occasional)
- CEP120 (centrosomal protein 120): short-rib thoracic dysplasia 13 with or without polydactyly (OMIM:616300, 2/2)
- TMEM231 (transmembrane protein 231): Orofaciodigital syndrome type 6 (ORPHA:2754, frequent)
- GLI3 (GLI family zinc finger 3): polysyndactyly 4 (OMIM:174700, 40/40)
- FLNA (filamin A): Otopalatodigital syndrome type 2 (ORPHA:90652, occasional)
- IFT43 (intraflagellar transport 43): short-rib thoracic dysplasia 18 with polydactyly (OMIM:617866, 1/2)
- CILK1 (ciliogenesis associated kinase 1): endocrine-cerebro-osteodysplasia syndrome (OMIM:612651)
- MEGF8 (multiple EGF like domains 8): MEGF8-related Carpenter syndrome (OMIM:614976, 3/5)
- TMEM216 (transmembrane protein 216): Orofaciodigital syndrome type 6 (ORPHA:2754, frequent)

Genes in whose patients this phenotype was looked for and not seen (2):
- GLI3 : polydactyly, postaxial, type A1 (OMIM:174200, 0/10); Pallister-Hall syndrome (OMIM:146510, 0/21)
- LEF1 : Ectodermal dysplasia 17 with or without limb malformations (OMIM:621224, 0/11)

Further genes annotated to more specific terms (55):
RPGRIP1L, SMO, ZSWIM6, B9D2, TFAP2A, B9D1, SALL1, TMEM107, TCTN2, CHN1, LMBR1, HEPACAM, HEATR3, NSD2, MAFB, CEP290, EFTUD2, PITX1, RAB23, DACT1, TMEM67, FGFRL1, NEK1, TCTN1, ZNF699,
PUF60, CDC45, PTEN, CSPP1, GLI1, BHLHA9, CPLX1, NELFA, TXNDC15, WDR35, CTBP1, FANCD2, GJA1, RAB34, RPGRIP1, EXTL3, IFT80, WHCR, PIGG, DYNC2I2, TMEM237, IFT172, HYLS1, HOXD13, LETM1,
PHF8, CC2D2A, LEF1, MKS1, ZRSR2

Identifier: HP:0100258
Synonyms: Polydactyly, preaxial
Parent terms: is a Polydactyly
Child terms with annotated genes: Preaxial hand polydactyly (62); Preaxial foot polydactyly (22)
